Disease: gastric body carcinoma
Species: Rattus norvegicus
Database: Rat Genome Database disease ontology annotations
Identifier: DOID:6705
Synonyms: cancer of body of stomach; carcinoma of body of stomach
Parent terms: is a stomach carcinoma
Evidence codes: ISO sequence orthology

Genes annotated directly (1):
- Dnmt3b (DNA methyltransferase 3 beta): ISO PMID:20127025
